ZNF414 (zinc finger protein 414)
Homo sapiens, ChEA3 tissue library, lung

Content: genes co-expressed with the factor in samples of this tissue

Co-expressed genes (300):
CDKL1, LYPD4, CTD-2062F14.2, SLC25A48, SLC4A1, EMX2, CELF5, ALG14, BROX, RPS2P45, ZNF66, FAM76A, USP27X, SLC26A4, SFI1, RND2, AMER3, GPLD1, DPP6, IBA57, RP11-503N18.5, GCM1, AC083899.1, KXD1, RP11-628J14.1,
KLLN, LGI1, FOXB1, RHD, MDGA2, DSTNP1, ZNF285, RPS3AP46, PPIL6, HTATSF1P1, OR8B5P, CCNDBP1, RP1-34L19.1, SYCP3, AC091493.1, ZNF284, ASGR1, SYT12, SIX3, UBTFL11, RP11-123C21.2, RP11-324H7.1, AFMID, OPRK1, TCEANC,
KB-1980E6.2, MSX1, BPNT1, GPR35, SRGAP2B, MTHFD2P1, AC074141.3, RP11-350G24.2, ZNF286B, AC002429.5, NOVA1, LRRC4C, ABC7-42418200C9.1, CSF2RA, FAM110D, RP5-928E24.4, FIS1, SKIDA1, DAW1, RSRC1, BCL10, HS3ST3B1, SUZ12P1, SLC30A7, CPEB1,
SLITRK2, MYH7B, CELF4, TTC39C, SPMIP5, NIFKP4, SCUBE1, C2orf68, SCLY, RNF150, IL1RAPL1, ZNF688, CRIPT, RIPPLY3, FKBP9P1, PPARA, SERAC1, CRB1, HINT3, PAK5, RP1-296G17.3, ADPRHL1, CICP27, TRIM72, GRIA4,
ARK2C, BAG4, ADAMTS18, ANKS4B, DPF3, PPIAL4G, U2AF1L4, PEAK3, NKX3-1, ZNF333, AC008686.1, DLX6, CCNC, ZNF578, ZNF268, DCAKD, MOBP, RPLP0P2, FANCD2, PCBD2, RRN3P3, ZNF483, ADRB1, EFR3B, CACNA1A,
TBR1, POM121L9P, UBE3D, FOXP2, CACNA1E, SULT1A1, AC004386.4, GPR83, USF1, ZNF492, PCDHB1, PPM1N, CNGB1, CFAP251, TMPRSS11B, FBXL17, KCNJ3, STAR, NOG, GAN, EBF1, FGF12, ATP8A2, ZSWIM1, CNR2,
DNAJB5P1, NR6A1, IFNL3P1, MOGAT3, LRRC37A, AICDA, NEK8, HMGN1P14, SENP2, RP5-994D16.11, PCDHGB6, PCNX2, AC000367.1, PRKN, FUT2, ZNF320, MIR9-1HG, RP11-638L3.4, PCSK6, PTGIR, RP11-484L7.1, FBXO48, METTL16, GDPGP1, ICA1L,
PGBD4, KLHL30, ANKS1B, C1orf174, ZNF280B, H2BC26, RBFOX3, PDZD7, TMEM41A, RAD52, MEMO1, GPATCH2, RASA4B, MAS1, SLC2A4, ZNF969P, FOXD2, MEIOC, MS4A10, SLC17A8, SLITRK1, ARID3A, LLNLF-187D8.1, CTC-479C5.12, LILRA5,
NPFFR1, DCLRE1C, SCRG1, NKAP, ENPP1, SPATA4, TIMM50, CDH4, BCDIN3D, CRPPA, FAM110B, RP11-334E6.2, CYCSP35, SLC60A2P1, NPAS3, COMMD4, RP11-113I24.1, OR8B7P, PCDHGA10, BAP1, ZYG11A, RSKR, AC013470.6, MARVELD3, ANKRD13D,
FGF18, RP3-455H14.1, WIPF3, PLAG1, CTD-2299E8.1, TEDDM1, PROSER3, DR1, RP11-451G4.2, HNRNPA1P40, RP11-329N22.2, TIPE1, GRM3, SLC25A45, CT55, CAMK2B, SALL4, DAAM1, SPATA17, ACVR2A, KLF15, TLCD2, MAPKBP1, FAM234B, THRB,
TRMT9B, MIR1915HG, SHROOM1, RP11-703I16.3, PLD5, TCEANC2, SSH1, PIGX, SEC63P2, ARIH1, NUDT19, DCUN1D3, SDC3, SLC36A2, CRX, NTNG2, RP11-333E13.4, AC013470.8, ADNP, PDE11A, SLC48A1, STK31, TUBGCP4, KIN, FOXI2,
HAUS5, LPIN3, SLC15A1, CCL16, NOS1AP, TOX4, TSLIG1, MYADML, ZNG1E, MON1B, ZNF778, ZC2HC1C, DNASE1, ZNF570, PRCP, ELAVL3, AC092638.2, GDF7, TBC1D7, KCNMB1, EEF1A1P31, IL5RA, LMOD2, RBBP8P1, DUSP19
